cell part (part 2 of 2)
Homo sapiens, Harmonizome dataset COMPARTMENTS Experimental Protein Localization Evidence Scores

Any constituent part of a cell, the basic structural and functional unit of all organisms. (Gene Ontology, GO_0044464)

Set type: cellular component
Association: protein-cellular component associations by integrating evidence from experimental studies
Measurement: association by data aggregation

Genes, continued:
PIK3R3, RBKS, NCAM1, TICAM1, CGN, SLC71A2, REEP4, CECR2, SREK1IP1, ARL6IP6, ARL6IP5, ARL6IP4, FER, SEC31A, UBOX5, PDGFA, SQLE, SPTLC2, SPTLC1, DGAT1, GATAD2B, NDUFAF4, SZT2, CHAF1B, TIMM50,
SYTL5, SYTL4, SYTL3, SYTL2, MTRR, IFT38, IL10RB, MSL3, DNAJB2, ECD, IPPK, CIB2, CIB1, CELSR2, LRRC39, MFN1, SVIL, FCAR, FLCN, THEM6, PTPN6, PTPN4, C10orf90, AGBL5, AGBL3,
EVI5L, PSMA1, SLC7A6OS, GUCD1, ENKD1, AGPAT5, AGPAT4, AGPAT2, FOXO3, ANGEL1, OSTF1, UBR3, UBR1, UBR5, UBR4, CCNC, CCNH, CCNK, NCKAP5, NCKAP1, CDC25B, CDC25A, LRIG2, LRIG1, A1CF,
CLPTM1L, PIAS4, PIF1, SDHA, SMG7, SMG6, SMG8, GRWD1, SLC66A2, IFNE, GMIP, CAPZB, AHSA2P, TOMM5, GLMN, GSTO2, GSTO1, TTC33, TTC32, TTC31, SKIC3, TTC36, TTC38, GEMIN8, GEMIN5,
KRABD3, MLKL, KIF18A, KIF18B, EIF3J, EIF3L, EIF3M, EIF3A, EIF3B, NOL11, BARD1, UBTD1, TUBD1, SDSL, DBF4B, DNAJB9, DNAJB6, RNF149, RNF141, RNF145, RNF146, NENF, SAE1, PPP1R3B, NTAN1,
INPP5B, INPP5J, MSANTD2, VPS37C, VPS37A, HOMEZ, CASK, ADAM23, ADAM22, CBR3, ANXA5, ANXA4, MEST, SASS6, CPT2, PYGB, PFAS, PMS1, PMS2, OSER1, SLC19A2, SLC19A1, MED12L, NXF1, FAF1,
PGM1, PGM3, CDC20, LIN54, PPP1R12A, PPP1R12B, MAP3K21, TAS2R42, KCTD3, KCTD6, KCTD4, PXN, UPF3A, UAP1L1, ZFYVE16, MMP16, MMP10, ZC2HC1A, MMACHC, TCN2, SCLT1, CPOX, ALG14, RIOK3, RIOK1,
PFN1, IL32, IL33, HMBOX1, COX14, ERAP1, RIGI, DDX59, DDX52, DDX50, DDX51, DDX55, GATB, EGLN1, DNAH6, DNAH5, GPR17, HSD17B10, FAAP100, C17orf75, GNB5, CKAP2L, CDCP1, GTF2A1, IL18BP,
RPE, CSTF3, BPTF, SOX30, CLNK, CDC14B, CDC14A, SS18L2, UCHL3, ZNF404, ZNF407, ZNF408, PRELID1, FAM171B, PPP6R2, PPP6R3, PPP6R1, FLNC, SETD1A, SETD1B, SIAE, LANCL2, LRMDA, HNRNPH3, DPH6,
DCAF13, DCAF10, DCAF16, PAPSS1, TRMT10C, SLC35E1, UROS, HMMR, RPRD2, KLHL20, KLHL23, PSMD9, POLI, GGH, CHRDL2, C2CD2L, CDC23, SGMS1, PRC1, LMCD1, ZNF641, GTPBP10, AFG2B, ZNF394, ZNF395,
ZNF397, POPDC3, SPIN4, SPIN3, IFT57, DDAH1, CRELD1, ARL4C, GLE1, JAM3, GALNT6, KIF17, NLRP2, PSEN2, WDR26, WDR25, KIF1B, ZFP30, PGGHG, CRYBG2, LOXL2, SPATC1L, LAS1L, SLC25A22, SLC25A26,
SLC25A24, SLC25A25, COPB1, COPB2, POGLUT3, ABHD18, CFAP299, HPF1, PSTPIP2, POFUT1, SNX17, SNX16, SNX15, SNX14, SNX11, SNX19, ICAM5, ICAM1, CTDSPL, SMTN, TMEM87B, ZNF619, MAP4K1, MAP4K3, MAP4K5,
NRG2, EIF4EBP2, NUMB, PSAT1, SLFN5, RBM15B, PXK, SPINT1, KHK, MSRB1, NXN, EPSTI1, OTX1, ZFC3H1, STAG2, STAG1, STN1, EEF1B2, BRAP, LCA5L, NELFB, IRX1, CLEC2D, IQSEC1, GPRASP2,
APOA1, XPO1, XPO6, XPOT, GIT1, GIT2, SPARC, DBNDD2, DBNDD1, NFRKB, BMERB1, OPHN1, SLIT2, LYPD6, QTRT2, TBL2, PDE8B, DBT, ASTE1, MED1, MED4, CCDC90B, TCF4, TCF3, PPP5C,
MDN1, AMPD3, AMPD2, UTP18, TET1, RUSF1, TEDC2, TMEM52B, PRDX6, PRDX5, PITX1, AXIN1, CSTB, CD38, ZFR, R3HDM1, ACADS, SEC16A, ACADL, SUCO, NFE2, ZC2HC1C, AMIGO3, FAM199X, ADAMTS10,
PLCE1, DEF8, GALT, GALE, ALDH1A3, CD22, EYA4, EYA3, EYA2, MAFK, IGFN1, CTIF, GPRC5B, RHOA, KMT5C, SMC4, OGFOD1, OGFOD3, ZNF480, ZNF484, ZNF487, TRAF1, TRAF2, TRAF3, TRAF5,
TRAF6, ESD, METTL16, METTL14, RIOK2, NPR2, TMEM184B, TMEM184C, POLR1B, POLR1C, POLR1D, DUS1L, POLE2, HOXB9, HOXB6, DYRK2, NR2F1, ELL3, ELL2, EIF2S1, EIF2S2, TMEM222, DCTPP1, DHRS7, DHRS4,
DHRS1, NABP2, DHRSX, TPO, SNAI1, OSBPL11, CFAP68, EN1, ENG, FBRS, FAM81A, SET, SUGP2, COL25A1, ELMOD3, FEM1B, METTL21A, PFKFB2, PPP4R1, TMED10, LTBR, MAP3K8, MAP3K9, MAP3K2, MAP3K3,
MAP3K1, MAP3K7, MAP3K4, SMCO4, SETD9, SETD2, SETD6, PSRC1, PRSS21, ABRACL, FLACC1, SRPRB, WAC, MAST2, WAS, GALK2, FARSB, FARSA, IL23A, TLN2, TLN1, STRN, NTMT1, SECISBP2, RNASEL,
CCDC83, CCDC86, ZNF567, ZNF566, FAM161B, STYXL1, TOP2B, TOP2A, FGF5, FGF3, FGF2, CMSS1, OLFML2A, SDC1, SDC2, SDC4, SGCG, SGCB, SNRNP70, XYLB, DGKZ, IDH3G, DGKH, DGKI, DGKD,
DGKE, ZNF169, TXNDC15, TXNDC16, ZNF160, IQCB1, NPL, LHX1, VEGFA, RHEB, EMC8, EMC3, COL2A1, ARID5A, AARS2, MEAK7, EXOC3, EXOC1, EXOC6, EXOC8, ANK2, CENPF, CENPE, SSH1, CENPV,
CENPU, CENPT, MIF4GD, TRIB2, TRIB3, DHX30, DHX34, DHX37, CABIN1, ZNF768, MYO9B, MYO9A, EZH1, EZH2, RAVER2, ABCC1, BOLA1, NDUFB5, NDUFB4, STAP1, ANKRD45, ANKRD44, MRRF, PHB1, KANSL3,
KANSL1, SENP7, RBM39, MDFI, CARD19, ZNF30, SHOC1, SH3GL1, ITPRIPL2, UPP2, CYBRD1, SPAG1, SLC2A10, POFUT4, GAD1, MTHFD2L, DNHD1, ARHGEF28, P4HTM, DSCAM, UBASH3B, SPRING1, C12orf43, NOPCHAP1, TDO2,
IL18R1, CFAP58, CFAP54, CFAP53, MANF, CBL, PRDM1, NPDC1, HIC1, RXRA, CCNYL1, ABCA7, NBEAL1, HARBI1, EFNB2, ZC4H2, TSNAX, VLDLR, FTSJ3, FTSJ1, DERL1, DERL2, TIMM29, BRME1, FBN2,
ZBTB26, MIR3124, GMPPA, RAD50, ILRUN, RNF38, INTS1, MYL5, XTBD1, NCEH1, MPP1, MPP7, PALS1, MPP4, MYLK, PPRC1, FNDC3A, FNDC3B, CORO2B, CORO2A, CCDC138, STK33, STK36, PHF5A, DNAAF5,
CLEC16A, PLXNA1, PBDC1, ASNS, MAP2K3, MAP2K2, MAP2K1, MAP2K6, MAP2K5, BORA, CSNK2A1, KDM5A, DEMA1, IFT122, ETV3, ETV7, ETV6, IKZF5, WIZ, BRPF3, BRPF1, LUZP6, SPR, SPN, SP4,
ATP2A1, FBXL17, FAM169A, SDK1, SDK2, THSD4, RETREG3, RETREG2, RNF114, MTCL1, SPHK1, PRELID2, BEGAIN, XPA, ATG4C, ATG4A, HMG20A, DPYSL3, RSPH1, DENND4C, ITGB1BP2, RAC1, GARIN1B, GARIN1A, UXT,
CLCN7, CLCN6, DNAJA2, DNAJA3, DNAJA1, DNAJA4, UTRN, CYREN, MRPL23, MRPL22, RNF130, RAPH1, RNF138, GID4, TSHZ3, GID8, MYO1D, MYO1C, MYO1B, ANAPC13, BCR, CTPS2, CEP57, NEMF, LGALS3,
NMB, TRNT1, MYO10, LPGAT1, ILKAP, TAX1BP1, ZFAND6, ZFAND5, ZFAND3, ZFAND1, LGTN, SLC39A13, SLC39A10, SLC39A14, EIF1AD, SMAD4, EVI5, MICAL2, BMP6, MTURN, TERF2, RASSF8, RASSF1, RASSF3, RASSF4,
CHD3, CHD2, CHD4, CAP1, TTC5, TTC4, TTC3, CAPS, CAPG, MPG, PRDM10, MPL, QRSL1, CYRIB, RMI1, CORO6, REPIN1, KLHDC8B, IL6ST, SBF2, DBN1, LMBRD2, PSTK, PHPT1, NOVA1,
CFAP263, PPP1R7, CAMSAP2, PPP1R2, ACAT2, OR8S1, TPCN2, CMTR2, SLC37A3, CDK19, SLC37A4, CDK12, CDK17, CDK14, BFSP2, BFSP1, FAM216A, MMP24, B3GNT5, TSFM, DAAM2, YIF1A, MRPS34, TBC1D5, CNOT6L,
FAXC, CSKMT, PTK6, PRKAA1, ITGB3BP, ATG16L2, DDX23, DDX20, ZNF155, RAB3IP, TRUB1, TRUB2, PARD6B, MTNAP1, NCBP3, STOML2, STOML1, TIMM8A, NT5C, NT5E, INSYN1, CCDC32, TMEM200C, LBX2, GNAL,
GET3, FST, METTL25B, PLEKHM3, GPRIN1, SLC44A2, MSI2, MSI1, ENGASE, C1D, COQ9, C1R, COQ3, TPX2, WWC3, GPR107, SMDT1, RNF8, RNF7, RNF5, LRRC69, LRRC63, SIRAL2, SIRAL1, MISP,
ACTR6, ACTR2, ARRDC1-AS1, RAPGEFL1, KHDRBS2, CBY2, WNT8A, HIPK3, HIPK1, LEMD2, LARP1, LARP6, LARP7, CDKN1B, CDKN1A, TMEM123, SLC35B4, PELP1, ZC3H7A, S100A3, S100A2, LONRF3, LONRF1, SINHCAF, ANKRD11,
ADAT1, TUSC2, URB2, SEC24C, SEC24B, COPZ1, RUVBL2, NUDCD2, NUDCD3, NUDCD1, GMNN, ZNF341, ZNF346, NUDT13, NUDT17, NUDT18, NUDT19, STX8, IFI6, STX3, STX2, STX5, STX4, STX6, RPS3A,
LGI2, DRG2, LRSAM1, PHYKPL, GNPTG, TBC1D22A, NKTR, TMEM143, KIF2C, KIF2B, ENSA, BRCA1, KIF24, KIF23, KIF22, TASOR, TASOR2, CCDC38, CCDC34, PDZK1, GTPBP3, TIPIN, PLK1, C8orf74, KLHL28,
PCGF1, PCGF3, MAGED2, ATP8B2, ATP8B1, STC1, ZBTB38, ZBTB33, ZBTB37, SMC1A, TRIM44, TRIM41, NRDC, AURKAIP1, PFDN1, PFDN2, PFDN5, MTHFS, DDOST, MCOLN1, CCDC144NL, RTN4R, MON2, HMGN5, HMGN2,
EFTUD2, ERLIN1, NUDT16L1, ACT, CPSF7, MAD1L1, TTLL5, TTLL4, TTLL9, HYCC1, HYCC2, NOA1, CCNE1, GCC2, TBC1D8B, DAB2IP, PSME3IP1, TRDN, MCC, FERMT1, ZNF354A, DNAJB11, SAXO6, MDM2, WDR90,
SGO1, BMAL2, CD68, SHCBP1, C14orf39, NOC4L, PKN2, CSNK1D, ISCU, EHBP1L1, GLIS3, DCP1B, USP13, SMIM7, UQCC5, SMIM8, SREBF2, SREBF1, OXCT1, ZNF320, MTA3, SLC28A3, GPR183, DIMT1, POLR3GL,
PARP12, PARP10, PARP11, ZNF451, WSB1, MOGAT3, RPS6KA1, RPS6KA4, RPS6KA5, FTCD, GANAB, SPNS1, ACTL7A, HEXD, ERMARD, CA13, CA11, RAB23, RAB25, RAB26, UBA7, PPP2R3A, NQO2, ARRDC2, KIAA0930,
RABGAP1L, ELK3, ELK1, ELK4, CEP97, TRAF3IP2, C1orf21, TMEM214, COX10, TMEM218, UQCC6, ALCAM, FBXW9, FBXW4, FBXW7, YKT6, TJP2, TJP1, RHPN2, TUB, TOR1A, TOR1B, CHCHD1, INIP, PNKP,
PNKD, KAT5, KAT7, PNRC1, GAPDH, RPUSD1, ZFAT, ZNF613, ZNF614, SLC3A2, CAMK1D, TRMO, RDH14, C2orf80, ASPRV1, NALCN, ZSCAN25, TDRD5, WDR55, WDR54, MBTPS2, EIF4G3, WDR59, MACIR, MFSD6,
USP54, USP53, ZNF518B, TGFBRAP1, B3GALNT2, TACC2, JDP2, ZNF557, ZNF551, ADRM1, RPL26L1, RPL38, RPL36, RPL34, ATF5, ATF4, ATF3, PLPP2, BUB1B, CTTNBP2, PPWD1, MDFIC, STK4, SNRNP25, ANKS6,
SENP8, SENP6, SENP2, SENP1, BHLHE40, GFPT1, ECHDC3, SLC2A13, SARS1, HERPUD1, TRA2A, BRMS1L, DNTTIP1, TSC22D2, MYORG, CD2BP2, KATNA1, ADAMTSL1, ADAMTSL4, HSBP1L1, CA9, KNSTRN, IRS1, AMD1, FGFR4,
FGFR2, DCTD, THRSP, GCKR, UBE2H, UBE2K, NAA15, NAA10, UBE2F, UBE2Z, UBE2S, UBE2T, LIPT2, HDHD2, PDE3A, NDUFA8, BIRC5, BIRC3, EIF6, ANKRD16, ANKRD17, ANKRD12, ANKRD10, MEA1, CRY2,
SUSD1, KATNIP, HAUS7, HAUS2, HENMT1, TNFAIP6, TNFAIP3, DTX3L, SDCBP, LMBR1, ANKRD34C, CSE1L, MARCKSL1, UNC45A, UNC45B, VPS8, ARHGEF11, ARHGEF12, ARHGEF17, ARHGEF18, GPLD1, SLC39A1, SCAF1, TMEM63B, RBM7,
RBM3, CAD, COA5, COA4, COA6, COA1, ARSF, ARSA, CA6, UFC1, FBLN7, CYLD, ACP7, ZNF184, ZNF181, ZNF180, ZNF189, MOAP1, ZNF236, ZNF235, TRAM2, TGFB1, MTERF3, MTERF4, VAMP4,
VAMP7, VAMP8, TGFBI, VRK1, VRK2, CRYL1, NR2C2, FAM184A, HSPH1, SLC23A3, GIMAP8, MYOM3, FBXO5, FBXO7, FBXO8, MYEF2, DNAJC1, CORO1C, WASF2, MIDN, HECTD2, HECTD4, LZTFL1, RALGAPA2, KCNMB3,
PNCK, NPRL3, NPRL2, SIRT2, SIRT1, SIRT7, SIRT5, KDM6A, NAGK, PGAP3, MFAP3, MFAP1, OFD1, HBS1L, GYPA, GYPC, SNAP25, SNAP23, LITAF, SNAP29, SFXN5, SFXN2, SFXN1, CCT3, CCT4,
CCT5, STAG3, SWI5, ASPA, CIITA, ASPN, ASPH, LDLRAP1, ATN1, LRRC2, TOB1, TNIP2, LBP, LBR, ACIN1, TSEN15, SNX3, SNX7, SNX5, ORAI3, FABP7, FABP4, FABP5, FANCD2, NEU3,
MED15, MED16, MED18, HMGA1, SLC30A5, SLC30A7, SLC30A6, EML1, CNN3, CHAC1, XKR9, EIF5B, SH3BGRL2, COPRS, FNDC7, OLFM2, DRAM2, RPL13A, BCL7C, BCL7B, APEX1, KMT2A, CLEC11A, RPP38, RO60,
TCHHL1, NNT, RPP30, FDPS, DENND5B, DENND5A, TNC, ARMC6, LRG1, PML, ARMC1, MRM1, MLST8, CEP152, CHGA, CEP20, SIGLEC8, NCBP1, NCBP2, PROCA1, NT5DC3, CBLB, ZNF44, PNISR, LILRB5,
PPTC7, NOL8, NOL6, OLIG2, OLIG3, CDC42, YLPM1, PRL, C6orf52, DLD, NUDT1, NUDT2, COL16A1, LARS1, MEF2B, MEF2A, LCORL, RPLP0, CFAP20, SLC16A2, ARHGAP33, ARHGAP39, TAOK3, TTN, SLC15A1,
SLC15A4, SLBP, HIF1A, ABCF3, ABCF2, PJA1, PRKAB2, PRKAB1, PAX8, LRCH4, LRCH1, LRCH2, MBD3L1, PDE7B, DSG2, ZNF106, RALGAPA1, LRRC37B, RCSD1, TMEM266, PEX19, PEX10, PEX14, CALN1, CBARP,
C19orf25, PLEKHJ1, CRMP1, RNF41, DCUN1D1, DCUN1D2, DCUN1D3, DCUN1D5, IL17RD, IL17RA, AVEN, TES, RPS19BP1, ALS2, LRRC57, LRRC58, CCDC146, CCDC149, CCDC148, MT-ATP8, FAM3A, OSBPL8, OSBPL9, OSBPL2, OSBPL3,
OSBPL7, ERMP1, CCBE1, LMO7, ATPAF2, ATPAF1, LARS2, ZNF75A, PSMC1, PSMC3, PSMC4, PSMC5, MARCHF1, CDKN2B, WT1, HCCS, RIPOR1, ACCS, EHHADH, FREM2, PID1, GSKIP, TIAM2, GFOD2, GFOD1,
KATNAL1, ATG10, ATG13, ATG14, FRMD8, VSTM2L, FRMD1, GLCE, GSTM2, GSTM3, RCHY1, CPT1A, TPST1, MCM5, DUSP14, DUSP16, DUSP10, MCM9, SQSTM1, EPC2, IFT25, CFAP276, DRC2, CCDC61, CCDC62,
CCDC68, SH2D5, APLF, SLC25A42, SLC25A43, SLC25A45, SLC25A48, OTULINL, ANKEF1, PDZD8, UST, CABLES2, PACS1, SBNO2, SBNO1, RNF166, ARK2C, RNF169, ZBTB40, ZBTB41, ZBTB43, ZBTB44, ZBTB45, ZBTB48, TREX1,
FDXR, MRPL55, MRPL51, MRPL52, MRPL53, DRC9, IQCE, IQCH, WDTC1, FDX1, DSTYK, NF1, ATXN7, ATXN1, STRIP2, LASP1, MICALL1, PEAR1, MREG, EBAG9, EEFSEC, SCARB2, NIBAN1, MYBPC1, SPRY4,
SLIRP, DYNC1H1, CCNB3, TPD52, ARMH1, GBF1, BICC1, DDT, LAMC2, LAMC1, RWDD4, PCBD1, RIMBP2, MTSS2, MDH1, PDRG1, EMC10, CASP4, CASP3, CASP9, DOLPP1, AKT1, KRT23, KRT20, KRT24,
PNMA1, SRP19, ASPM, NCF2, UNC13B, OSGIN2, OSGIN1, C17orf58, MAP7D3, MAP7D2, MAP7D1, CRACDL, IFNAR1, IRAK1, IRAK4, SMARCD1, CEP295, ACVR1C, SERPINE1, SOX17, PDLIM4, PDLIM5, MCCC2, ZDHHC1, TNK2,
ZDHHC5, ZDHHC9, TTC39A, HES6, CAPNS1, CDC123, DYNC2I1, GPR156, GPR158, RPTOR, PPFIA3, SLC25A3, KPNB1, RTN2, RTN3, IER5, SLU7, ZNF462, CYB561D2, HUWE1, PKP3, PKP2, PKP1, BUD23, ANTKMT,
TMT1B, EYS, MIR4273, ELMO3, MBLAC2, ATXN7L3, ATXN7L2, RAB13, RAB1A, RAB1B, BORCS7, CATSPERQ, TMEM245, LSM7, LSM1, DCBLD2, TPBG, MYRF, MIIP, PCDHB4, INSM2, RPAP1, NAXE, TMTC3, TMTC1,
OCEL1, GAL, GAK, SUV39H2, CPNE3, SCO2, NDST2, ZNF668, ZNF669, GFRA3, ADAMTS15, SLMAP, LNX2, IFT74, SNX9, SYDE1, MCEE, PDIA6, PDIA5, PDIA4, TSGA10, MUC1, TSG101, ATE1, C4orf46,
NICOL1, FGL1, FGL2, CXXC5, MAGEA1, HOMER1, FIP1L1, HOMER2, THAP2, THAP3, THAP5, THAP6, THAP7, C3orf52, TRIM11, SCMH1, EPS8L1, EPS8L2, YOD1, CROCC, LACC1, TXNDC9, TXNDC2, TENT5A, PRMT9,
PRMT7, TMEM176A, CD207, CX3CL1, UMPS, DHDH, DHX57, BLOC1S4, NUP50, GCDH, PRICKLE1, PRICKLE2, PRICKLE3, PRICKLE4, CCNJL, SLC16A14, VEZT, HAVCR2, CREBL2, PLIN3, SMAP1, SMAP2, CYTIP, TMEM120B, THAP10,
NEK11, TYW2, FLYWCH2, ANKRD27, ANKRD24, TRIM33, TRIM35, ADM, KALRN, JUNB, JUND, MOCS2, TANGO6, ATP5MJ, ASPDH, PTX3, ADISSP, N4BP1, N4BP2, HEATR4, HEATR3, HEATR1, FUCA2, IKBKB, IKBKE,
DYRK1A, IMPA1, PLAGL2, METRNL, SLC46A3, SERPINA10, H1-10, SDR9C7, H1-0, FIGNL1, COBL, PNPT1, ALOX12, INPPL1, ALKBH4, COQ8B, ADCK5, ADCK2, ADCK1, LMAN1, PRPF39, ZNF207, ZNF205, IDH2, SIK1,
SIK3, SIK2, DUS3L, QARS, RAB9A, CUTC, ADGRE5, IFITM1, ATP11B, COQ10B, TRO, SLC26A6, POM121C, LRRC8D, LRRC8A, SACK1H, BMF, NPM3, NEK1, TMEM25, AP5S1, GIP, SCGN, BNIPL, PAICS,
VWA5B2, VTA1, PUS7L, BNIP2, NAB1, AKAP13, AKAP10, SKIDA1, WDR83, WDR89, JAG2, JAG1, AJUBA, USP28, DEPDC1B, USP21, USP20, ADAMTS6, CCSER2, ARHGEF3, CDH1, CDH3, CDH4, RFESD, C1orf52,
C1orf50, PGBD1, ECSIT, JTB, SUPT6H, DOP1A, ZNF500, ZNF503, NUAK1, NUAK2, FGD4, FGD1, FGD3, KEAP1, TSLIG1, POLA2, POLA1, FBRSL1, MEGF9, MEGF6, ARK2N, ZBTB5, ZBTB4, CARD10, CARD17P,
GLCCI1, SLC6A1, SLC6A9, SLC6A8, FMNL2, FMNL3, MAPRE3, MAPRE2, NR1H4, OBI1, MED28, MED21, MED20, MED27, SEPTIN5, SEPTIN7, SEPTIN3, TRIAP1, PARP8, PARP6, PARP2, MPST, ALDH7A1, YES1, STAM2,
ZCCHC9, ZCCHC2, RENBP, ARID3A, NECAB2, NECAB1, RAE1, NELL2, BTN3A3, ZNF740, ZNF749, YTHDC1, YTHDC2, GCLM, GRHL1, GCLC, WIPI2, PKDCC, NYAP2, ATP6V1D, ATP6V1F, ATP6V1A, DTL, ATP6V1H, RAP1GDS1,
IL11RA, RBM11, RBM19, SUCLA2, RELL1, ZNF18, ZNF16, RRN3, NFE2L2, H2BW2, P3H1, ARAP2, STK17B, ZC3H11A, CYB5R2, CYB5R1, TGFBR3, MLLT10, BCAR1, BCAR3, CD99, CYB5R5, C6orf62, SOX2, SOX4,
LURAP1L, INHBB, MIMS1, MIMS2, OSBPL1A, CRTC1, CRTC3, SDHAF3, SDHAF4, SMARCAD1, PRTFDC1, CD4, CD9, NUSAP1, PCOLCE2, AACS, NR1H3, BAZ1B, ABCC8, ABCC9, ABCC4, ABCC3, ZZEF1, PTMS, BTN3A1,
DNM2, MRPL58, ZNF282, ZNF281, RCOR3, TIMM23, ELF1, ELF2, ELF4, MICOS13, SLFN11, CFL2, SLFN13, PLEKHG2, RNF14, RNF17, RNF10, CAMK1, CAMK4, STK40, TPRN, COL4A1, HLCS, COX4I1, CCDC117,
MCM10, SIX4, SIX1, UQCRC2, UQCRC1, RETSAT, GGCT, KDM3B, EIF2B4, EIF2B5, EIF2B1, MAB21L4, IFT140, TMEM144, TMEM141, RTKN2, FAM32A, ZMAT1, ZMAT2, ZMAT5, TARS1, PSMA6, MBNL1, MBNL3, MYCBP,
HABP4, NDRG1, NDRG2, NDRG3, NDRG4, SRSF5, SRSF4, SRSF1, SRSF3, SRSF9, CISD2, CLNS1A, ZNF580, ZNF582, ZNF589, ZER1, FHIP2A, SRC, ZNF329, SRM, EIF2AK1, EIF2AK2, TIMCC, SLCO1B3, TIMM17B,
PIGB, PIGG, PIGL, PIGN, PIGO, NEMP1, PIGQ, PIGR, PIGX, NTRK2, NTRK3, SAP18, ATG2A, NHP2, TPRKB, MIR1273D, TMA7, TALDO1, CRY1, MLH1, WEE2, AKAP5, AKAP7, EIF2A, CETN3,
PCLO, UCK1, PHRF1, FSIP1, DNAJC5, DNAJC6, DNAJC7, DNAJC3, SORT1, RNF157, SPAG16, SPAG17, PMPCA, NEO1, P2RY2, GUK1, MTCL3, TCP11L1, TCP11L2, ANGPT4, TAOK2, SLC22A14, NSMCE1, SERGEF, ARHGDIB,
TOP1MT, TANC1, CES1, CES2, SAC3D1, RAET1E, ERBB3, SMPDL3B, SELENOS, SMPDL3A, TRANK1, PKNOX1, PKNOX2, MED13L, VPS45, VPS41, BCAP29, GMEB2, RRP36, SZRD1, BLMH, KLF17, GBE1, NDUFS2, NDUFS3,
NDUFS4, NDUFS8, ZRANB1, ATP9A, CLTC, PCOLCE, NKX3-2, CPNE5, DNMT3B, SNRPC, ZDHHC17, ZDHHC16, ZDHHC13, NCAN, ESPL1, DDX49, ZNF174, ZNF175, DDX43, PTER, DDX47, DDX46, PTEN, ELAVL1, LSM14B,
SPSB3, HINT2, HINT3, PLEKHO2, E2F4, ZDBF2, SNORA25, IZUMO4, CTBS, ARFGAP3, RMC1, IFI27L2, ZNF436, RALGDS, TM6SF1, ACTL8, TXLNA, FEZ1, FEZ2, IL12RB2, ATP6AP1, ATP6AP2, ACOT8, ACOT9, ACOT7,
RBBP9, RBBP8, RBM34, RBBP5, RBBP4, NARS1, GSPT2, GSPT1, MIER2, TENT4A, TENT4B, LRBA, TOLLIP, PPP2R5C, LCMT1, HYI, MPRIP, THUMPD1, THUMPD3, CHORDC1, PXDNL, AFDN, MLLT1, MLLT3, SYNJ1,
PCDHA1, IL15RA, LYRM7, OAS1, UBAP2, CDC6, CDC7, DDX60L, TMEM98, TMEM97, KLHL38, PEX3, PEX5, PEX6, GNAI2, ACHE, POMK, RPS11, PLCXD2, TSSC4, EIPR1, RRAGA, RRAGC, RRAGB, PTPRF,
PTPRC, PTPRA, DNAAF19, IFT27, IFT22, RNASEH1, DMP1, RC3H2, IFIT1, ZFP28, WDR35, DYNC2I2, EIF4A3, EIF4A2, KCNC4, GIGYF1, GIGYF2, TLE1, ABITRAM, AUNIP, TFPT, TFPI, CARINH, RIMOC1, FAAP20,
BRD10, LTBP1, CRAT, LRWD1, MBD1, MBD3, REXO2, REXO4, SLC25A12, CCDC12, ZNF280D, STAR, COX6B2, CLDN2, CLDN4, IRF3, IRF1, IRF8, SNX20, SNX27, RUNDC1, DDX19A, TRIM68, UNG, TRIM65,
TRIM66, TRIT1, NRF1, LCAT, ARAP1, RDX, ACMSD, RAB15, NXPE3, DMTF1, TELO2, TNFRSF14, VIRMA, TNFRSF1A, HPRT1, CHRD, WASL, RHOBTB1, INO80E, INO80C, ERBIN, CXorf38, CCNG1, CCNG2, GCAT,
PDE9A, DAO, DAP, LRP12, BICD2, BBS7, AGL, AGK, PIK3CA, PPP4C, ZSWIM6, ZSWIM7, ZSWIM1, ZSWIM8, MAX, ERI3, HMCN1, BBLN, UTP23, CTH, VPS35L, ARF1, RAB11FIP3, RAB11FIP2, RAB11FIP1,
RAB11FIP5, AASS, CD47, CD46, FAR2, PAK5, PAK2, PAK3, MFSD2A, NUBP2, NUBP1, GAS1, GAS6, SH3PXD2B, LYSMD2, CHPF2, LYSMD1, SMARCA2, SMARCA4, FYB1, FYN, PSAPL1, UNK, CUL9, CUL7,
CUL1, CUL2, C11orf24, ICOSLG, ANXA11, MRPL4, MRPL2, MRPL3, MRPL1, MRPL9, RTKN, CD79B, CBLN3, CERT1, GFUS, RPS6KC1, IDO1, CATSPER2, LRRC8C, SLF2, CIAPIN1, PA2G4, TMA16, NR1I3, ULBP2,
ULBP3, UQCC1, UQCC3, UQCC2, HOXC8, HOXC5, RBMX2, POLR2G, POLR2C, POLR2B, POLR2I, VBP1, ITFG2, TMEM230, PEX39, MSX1, SIN3B, SUMO1, TMCO6, MIB1, UACA, ZIC1, ING5, ING1, SGK1,
ACP5, ACP1, TMEM17, ZNF638, PRSS12, MEX3B, UBLCP1, MTMR4, MTMR3, TACSTD2, FARP2, FARP1, SNAP47, DEPDC1, DEPDC7, DEPDC5, SCYL3, STXBP1, STXBP3, STXBP5, STXBP4, ENY2, HAP1, ICE1, CDK1,
CDK5, CDK6, CDK7, CDK9, HAPLN3, SUPT3H, PRKCI, PRKCD, PRKCZ, RER1, SGSM2, MUL1, PPIL4, PPIL6, CCDC97, CCDC91, ZNF570, ZNF573, ZNF576, SETDB1, SETDB2, GPATCH8, RPL13, RPL18, PDZK1IP1,
FAM162A, TOP3A, ILK, RABEP2, RABEPK, FLT3LG, SNRK, FAM174A, RB1CC1, NSF, GPR180, CENPC, CENPB, MCF2L2, GSE1, CGREF1, BRSK1, TLR4, PLEKHA4, PLEKHA6, TFE3, UBXN4, UBXN1, PLEKHA1, TFEC,
BTBD8, BLTP1, ECI2, ECI1, RTF1, JAZF1, SYVN1, SSBP2, BCL10, ERRFI1, AMZ2, ZNF776, ZNF772, ZNF773, L1CAM, SPRTN, GZMB, MYH11, PPP2R1A, LEF1, MTFMT, NAA38, ATAD2B, PGF, PDE1C,
DYM, IVNS1ABP, SLC45A3, CBFB, CGNL1, EID2, SF3A2, TIFA, ZNF25, ZNF24, ZNF20, ZNF22, TMEM268, SH3TC1, BBS10, RNPEP, RANBP9, CEMIP2, TSPO, ARNT, HDGFL3, PODXL, CAPRIN2, CCNT2, GAREM1,
RUNX2, SLC9A1, SLC9A3, PLCB1, ESR2, EARS2, TBX3, A2M, FAS, HNRNPA2B1, COG3, COG2, COG4, PCBP2, LZTS2, NHSL1, COP1, TRMT6, TRMT5, TRMT1, SEMA3A, SEMA3C, DESI1, ZNF251, ZNF250,
ZNF256, C1QTNF6, CREB3L4, PLPP6, RARS2, PRR11, PRR14, FAAP24, C19orf47, TIMM13, TIMM10, C6orf118, RNF25, RNF26, TAF8, MYOF, CNOT1, CNOT6, MYO6, EAPP, RASAL1, RASAL2, SLC12A6, SLC12A1, SLC12A8,
LRRCC1, CCDC127, CCDC126, CCDC125, CCDC120, ITPRID1, STK24, TCF25, PRR4, KDM4A, CRACR2A, PSME1, TOPBP1, GRHPR, TAGLN2, ZMYND8, NARS2, NUP58, NUP42, GMPS, MIS18BP1, NOP16, TIMM21, CDS1, CDS2,
CDKN2C, THG1L, ZNF512B, FHIP1A, GSS, GSN, ATP2B1, ATP2B3, ATP2B4, PPME1, CTNNBL1, PTPRN2, HSF2BP, AASDHPPT, NFATC3, SORL1, POLD1, POLD2, POLD3, DLC1, NUB1, ID2, ID3, ID1, GLI3,
GLI1, ORC5, ORC2, ORC1, DMKN, C2CD2, OSGEP, BARX2, SH2B3, PLB1, SASH1, ALKBH5, CYB5B, ESRP2, CHLSN, ZMPSTE24, MRPL37, MRPL34, MRPL38, THOC3, THOC2, THOC7, THOC6, THOC5, RNF103,
RECQL5, RECQL4, GTSF1, GON7, NLK, NLN, PHLDB1, PHLDB3, MTMR11, MTMR10, BBX, ELOA, CEP57L1, POR, MON1B, RBM41, RBM42, RBM45, PPM1F, PPM1E, PPM1D, PPM1B, PPM1L, CHEK1, GINS1,
GINS4, ADPRM, ADI1, C9, C3, RMND5A, SH3D19, AP3B1, PPP1CB, ZYX, VSIG10, SANBR, HSDL2, SOCS5, SOCS4, SOCS7, SOCS6, ABHD15, ABHD11, PTS, ARPC3, ARPC2, ERCC6L2, LAP3, RTL6,
HIVEP1, HIVEP2, EOGT, STPG1, PGRMC2, PGRMC1, MINAR1, CMAS, SAMD12, SAMD10, TEX9, POLR1G, ARHGAP17, ARHGAP15, ARHGAP10, STARD7, ARHGAP18, IL7R, PTRHD1, BCDIN3D, TEDC1, HID1, TIMD4, DDX17, ZNF124,
VWCE, ARFIP2, TRIP11, TRIP13, DNAL4, DNAL1, ARMC12, CSTF2T, MIGA1, MIGA2, GTF2E1, GTF2E2, PLEK2, DRC5, OXLD1, MSH2, MGLL, MSH6, COPA, LRRC73, PNPLA7, PNPLA4, PNPLA8, C21orf91, PHTF2,
VCPIP1, PRKRIP1, CCDC102A, CCDC102B, LSG1, HNRNPLL, BRMS1, FOXK2, RFXANK, DPY19L3, PIM2, TMEM117, SLC35A5, SLC35A2, ASIC4, ABCB11, RBPMS, TOX4, TOX2, FYTTD1, TNPO1, METTL1, METTL4, METTL5, HCFC2,
HCFC1, ASZ1, MINDY1, MINDY2, PDPK1, ZNF688, ZNF687, IL16, NCAPD2, CCDC88C, ZNF358, SRGAP1, SRGAP2, DLK1, SMC3, SMC6, RCC1L, GRIPAP1, TTC7B, HNF1B, HNF1A, ANKRD13D, PTK2B, MKLN1, PROM1,
TXNRD2, TXNRD3, DUSP18, CRYBG1, FAM107B, IQGAP1, IQGAP2, IQGAP3, ZG16B, POU2F3, POU2F1, RNF187, RNF181, RNF180, ZBTB20, ZBTB21, ZBTB25, CST3, SYT17, MBIP, STRN4, MVB12A, COL13A1, AIMP2, CYCS,
HSH2D, GPX1, INTS14, STAC2, TRMT11, ANAPC15, MYC, TRMT1L, AFG1L, SPC25, SPC24, METAP2, CCDC66, TBC1D8, TBC1D9, MRPS35, TBC1D2, MRPS31, HSPA12B, SNUPN, FRMD4A, FRMD4B, LSM12, LSM10, LSM11,
PRPF38A, ALDH9A1, GATA2, GATA3, CCND1, CCND2, TAF13, LAMA1, LAMA4, TAF1A, TRIOBP, DYNLRB1, ABR, TEP1, TEX261, TEX264, SAMD9L, VSIG4, SH3BP2, CYB5D2, MAPK7, BCO2, PAF1, DTD1, AATF,
LMTK1, GNB1L, MFSD8, ABHD14B, INTS6L, MAP6D1, MAGI1, NGEF, GPBP1L1, BST2, ARLN, SMTNL2, ZNF267, LY6K, OCLN, TYW1, SPATA24, RUBCNL, CYC1, SCAMP4, TSPAN2, TSPAN6, TSPAN8, TSPAN9, ZNF446,
ZNF449, L3MBTL2, SERAC1, RASD2, AP1G1, BUD31, XKR4, FCMR, SCP2, HJURP, DOK1, DOK4, RAB3D, ARMC8, ARMC9, ARMC7, ODAD2, ARMC3, ACTL6A, RANGRF, HSPA4, CEP83, TTK, SFT2D1, DAP3,
TMEM192, FOXC1, SHROOM3, SHROOM2, MIOX, RPN1, RPN2, ASB3, ASB9, DMAC2, TMEM42, ZNF606, ZNF608, PIRT, GCK, GPCPD1, SEPHS2, PRELID3B, DLST, PAXX, SNAPIN, VASP, PAPOLG, ZSCAN32, ZSCAN31,
WDR62, ASRGL1, SKIC8, CFAP251, TONSL, KIF5B, IFNGR1, USP48, USP42, VAT1L, RPS7, VDAC3, VDAC2, VDAC1, MCM3AP, RPL28, RPL26, RPL21, RPL23, ATG5, ZUP1, MISO1, C3orf38, ACYP1, ACYP2,
ACSL4, ACSL5, TRIM38, AP1AR, NEDD4, NEURL4, DECR2, DECR1, COMMD9, COMMD2, ZMYM2, ZMYM4, ANO7, ANO1, ANO2, HIP1R, CHUK, ASH2L, RGMB, F11R, APOBEC3A, LPIN3, LPIN1, SLC1A4, SLC1A1,
SLC1A3, RSPH4A, MCUB, CCNL1, NOMO1, BAZ1A, ATRIP, GTF2IRD1, TBC1D30, TBC1D32, TRNAU1AP, TMEM126A, TMEM126B, TAF9B, SF3B5, SF3B4, RLIM, MCRIP1, EDRF1, ADD1, PKD2L2, CWC22, C9orf40, CARNMT1, C9orf43,
FMO3, CASZ1, JADE3, JADE2, JADE1, SHQ1, LSM3, KRT86, TSEN2, FAIM, STX10, STX17, STX16, MOSPD2, MOSPD1, PAN3, DPP8, DPP9, DPP7, HS1BP3, TMIGD1, STMN1, DNAAF1, CEP164, BCAN,
BCAM, CWF19L1, CWF19L2, DUSP8, DUSP6, RBL1, RBL2, HEY1, MTF1, TMLHE, SEMA4D, SP110, ACTA2, ZNF197, ZNF195, ZNF222, ZNF227, HOXC11, PLN, RTTN, OTUD4, HTRA2, UNC5CL, PEA15, BNC2,
BZW2, CRAMP1, RAD18, LINS1, TNNC1, LDB1, SPRY3, TRPC7, SEC62, HRNR, QTGAL, TPT1, FAM185A, MYH6, MYH7, MYH9, VGLL3, CADM4, VGLL4, MARF1, SATB2, CNNM3, CNNM4, PIP5K1C, PIP5K1A,
PHF12, GPR34, SUGT1, ZC3HAV1, RIPK4, SCEL, GK5, PTPDC1, NADK, PUS10, CTDSPL2, DIP2B, AHCYL1, AHCYL2, CAPN7, CAPN6, CAPN5, CAPN2, DLEU1, SEPTIN10, GRAMD2B, GRAMD2A, ZNF521, ZNF527, ZNF526,
ZNF524, ZNF529, C1GALT1, PIM1, GORAB, FKBP5, FKBP7, FKBP2, FKBP8, FKBP9, MAN2C1, LAT, TBCE, AK7, AK5, ETAA1, RCAN1, RCAN3, PARVA, BEND2, BEND3, GRAMD1A, YAP1, TUBGCP4, TUBGCP5,
KIF13A, TGDS, HPS4, HPSE, ARID1B, YIPF1, YIPF3, YIPF2, YIPF4, YIPF6, SPTAN1, LRRC75A, YPEL5, MRTFA, SAPCD2, EIF4E, EIF4B, HAT1, RRS1, RPL10A, KY, USP4, USP5, KRABD5, ZC3H7B,
TGIF1, LINGO2, PRPSAP2, NIN, MYO5B, MYO5A, FAM13B, FAM13C, SPMAP2, DARS2, STAT4, STAT3, STAT2, BMPR1B, MT3, SUCLG2, ALDOC, TMOD3, ZNF79, ZNF71, ZNF77, ZNF74, LNPK, ELFN2, FZR1,
BET1L, BTBD9, BTBD6, NOM1, NFIB, ACAP3, SELENOT, ATRN, NFIC, SELENOM, SELENOK, CAVIN1, SELP
